# mannitol-1-phosphatase activity

Organism: Escherichia coli K-12
Source: Gene Ontology annotations
Aspect: molecular function
Evidence codes: IDA direct assay; IEA electronic annotation

Catalysis of the reaction: D-mannitol 1-phosphate + H2O = D-mannitol + 2 H+ + phosphate.

Genes annotated directly (2):
- hxpA (hexitol phosphatase A): enables, IDA PMID:27941785; IEA
- hxpB (hexitol phosphatase B): enables, IDA PMID:27941785; IEA

Identifier: GO:0050084
Parent terms: is a phosphatase activity
